# regulation of zinc ion transport

Organism: Rattus norvegicus
Source: Gene Ontology annotations
Aspect: biological process
Evidence codes: IEA electronic annotation; ISO sequence orthology

Any process that modulates the frequency, rate or extent of the directed movement of zinc ions (Zn2+) into, out of or within a cell, or between cells, by means of some agent such as a transporter or pore.

Genes annotated directly (1):
- Slc30a6 (solute carrier family 30 member 6): involved in, IEA; ISO

Further genes annotated to more specific terms (2):
- Pik3c2a (phosphatidylinositol-4-phosphate 3-kinase, catalytic subunit type 2 alpha)
- Slc30a1 (solute carrier family 30 member 1)

Identifier: GO:0071579
Parent terms: is a regulation of metal ion transport
Regulates: regulates zinc ion transport
Child terms with annotated genes: regulation of zinc ion transmembrane transport (2); negative regulation of zinc ion transport (2)
